# PD232461

Organism: Homo sapiens
Source: Probes & Drugs

Targets (4):
- ALDH1A1 (aldehyde dehydrogenase 1 family member A1): biochemical pActivity 4.6
- FBXO3 (F-box protein 3): biochemical pActivity 5.46
- HPGD (15-hydroxyprostaglandin dehydrogenase): biochemical pActivity 4.55
- KDM4E (lysine demethylase 4E): biochemical pActivity 4.55
